Organism: Homo sapiens
Source: Harmonizome
Gene signatures reported in the literature that were derived from analysis of transcriptomic or proteomic data

## 20460173-ImmPortInterferonReceptors
Genes: IFNAR2, IFNGR1, IFNGR2

## 18381434-SuppFigure2b
Genes: IL6, STC2

## 11597333-SuppTable6
Genes: ATP6V0A1, BAG1, BIRC2, BIRC3, MCL1, TNFAIP3

## 19530251_suppinfo7
Genes: CBX2, KIF3C, PIK3R3, SUMF2, TPM2, ZNF83

## 15588851-Table3
Genes: CDH5, DLC1, EGR3, LPL

## 19249085-TableE1
Genes: IL33R, S100A8, TFF2

## 20230785-Table1
Genes: MIR132, MIR205, MIR20B, MIR214, MIR27A, MIR27B

## 19659786-Table5
Genes: MIR137

## 12495447-Table1
Genes: ATP5F1A, CD34

## 11282888-SuppTable3
Genes: ALOX5AP, EDN1, NOS3, PTGIS

## 16277667-SuppTable1b
Genes: CCNA2, CCNB1, MYC, NFKB1, ODC1

## 11906190-Table3a-1
Genes: ACBD4, ACP2, CLIP3, CAVIN3

## 14871800-SuppTable2
Genes: CASP8AP2, FN1, IGFBP3, PRKDC, TNKS

## 14755241-Table3b
Genes: ASCL1, GPX2, ID2, IGFBP2, TFAP4

## 19395651-TableS3a
Genes: CSN3, ELF5, IGFBP5, KNG1, MGST1, TF

## 18281531-Table3
Genes: CSNK1D, DVL2, FBXW4, KREMEN2, PPP2R1B, TLE3

## 19050837-Table1
Genes: EXOSC2, GFI1B, MFNG, PEAR1, RGS18

## 16575401-Table1
Genes: C19orf12, CCNE1, POP4, UQCRFS1

## 19101988-Table2c
Genes: MS4A1

## 19672972-Table1
Genes: ABCB1, ABCC1, ABCC3, ABCG2, MVP

## 15609407-Table3
Genes: HSPA1B, HSPH1, IFNA1, IFNGR1, NKTR

## 15387888-Table1b
Genes: ETV4, JUND, MAP2K1, MAT2A, UQCRC2

## 19726060-Figure4b
Genes: CD82, ICAM1, PDGFA, PIK3CB

## 14504202-table1
Genes: FXYD3, IL23A, LPIN2, MST1R, S100P, SLC2A1

## 17245340-SuppTable1
Genes: DCD, DKK1, MYL5, S100A7, SCGB2A2, UBC

## 20459861-TableS3a
Genes: ADRA2C, CGREF1, CRISP1, PKP1, RNF19B, STK10

## 16467078-Table2a
Genes: ADD3, AGR2, FAM3B, IER3, MUC13, SLC12A2

## 17150101-TableS1f
Genes: FGFBP1, RAD18, SFRP1

## 11694447-Table1
Genes: DUSP5, LCP2, PIM1

## 16751804-Table3
Genes: NAV1, SESN1


Collection: GeneSigDB Published Gene Signatures
